GO term: thiosulfate-cyanide sulfurtransferase activity
Species: Caenorhabditis elegans
Database: Gene Ontology annotations
Description: Catalysis of the reaction: thiosulfate + hydrogen cyanide = thiocyanate + sulfite + 2 H+.
Identifier: GO:0004792
Parent terms: is a sulfurtransferase activity
Aspect: molecular function
Evidence codes: IBA biological aspect of ancestor; IEA electronic annotation; ISS sequence or structural similarity

Genes annotated directly (2):
- moc-3 (Molybdopterin-synthase sulfurtransferase): enables, IBA
- mpst-4 (Putative thiosulfate sulfurtransferase mpst-4): enables, IEA; ISS

Genes annotated directly: enables, IEA (5):
- mpst-2 (Rhodanese domain-containing protein)
- mpst-3 (thiosulfate sulfurtransferase)
- mpst-1 (Putative thiosulfate sulfurtransferase mpst-1)
- mpst-5 (thiosulfate sulfurtransferase)
- mpst-6 (thiosulfate sulfurtransferase)
